# T cell receptors (TR)

Organism: Homo sapiens
Source: HGNC gene groups

T cell receptors (TR) are antigen receptors of the T cells of the adaptive immune response, acquired by jawed vertebrates (or gnathostomata) more than 450 million years ago and found in all extant jawed vertebrate species from fishes to humans. TR are anchored in the membrane of a T cell as part of the signaling T cell receptor (TcR = TR+CD3). TR alpha/beta recognize processed antigens, which are presented as peptides by the highly polymorphic major histocompatibility (MH, in humans HLA for human leukocyte antigens) proteins, whereas TR gamma/delta recognize nonpeptidic antigens. TR are made of two chains, alpha and beta, or gamma and delta, encoded by genes located in four major loci: the TR alpha (TRA) at 14q11.2, TR beta (TRB) at 7q34, TR gamma (TRG) at 7p14 and TR delta (TRD) at 14q11.2. Genes outside of these major loci are orphons. There are four TR gene types, variable (V), diversity (D) (for TRB and TRD), joining (J) and constant (C) genes which contribute to the TR chain synthesis. The variable domain at the N-terminal end of each TR chain results from a V-(D)-J rearrangement whereas the remaining of the chain, or constant region, is encoded by a C gene. The combinatorial and junctional diversity creates a huge potential diversity of 1012 specific TR per individual, the limiting factor being only the number of T cells that an organism is genetically programmed to produce. References: PMID:24600447.

T cell receptor alpha locus at 14q11.2 (TRA) (117):
- TRA (T cell receptor alpha locus)
- TRAC (T cell receptor alpha constant)
- TRAJ1 (T cell receptor alpha joining 1 (non-functional))
- TRAJ10 (T cell receptor alpha joining 10)
- TRAJ11 (T cell receptor alpha joining 11)
- TRAJ12 (T cell receptor alpha joining 12)
- TRAJ13 (T cell receptor alpha joining 13)
- TRAJ14 (T cell receptor alpha joining 14)
- TRAJ15 (T cell receptor alpha joining 15)
- TRAJ16 (T cell receptor alpha joining 16)
- TRAJ17 (T cell receptor alpha joining 17)
- TRAJ18 (T cell receptor alpha joining 18)
- TRAJ19 (T cell receptor alpha joining 19 (non-functional))
- TRAJ2 (T cell receptor alpha joining 2 (non-functional))
- TRAJ20 (T cell receptor alpha joining 20)
- TRAJ21 (T cell receptor alpha joining 21)
- TRAJ22 (T cell receptor alpha joining 22)
- TRAJ23 (T cell receptor alpha joining 23)
- TRAJ24 (T cell receptor alpha joining 24)
- TRAJ25 (T cell receptor alpha joining 25 (non-functional))
- TRAJ26 (T cell receptor alpha joining 26)
- TRAJ27 (T cell receptor alpha joining 27)
- TRAJ28 (T cell receptor alpha joining 28)
- TRAJ29 (T cell receptor alpha joining 29)
- TRAJ3 (T cell receptor alpha joining 3)
- TRAJ30 (T cell receptor alpha joining 30)
- TRAJ31 (T cell receptor alpha joining 31)
- TRAJ32 (T cell receptor alpha joining 32)
- TRAJ33 (T cell receptor alpha joining 33)
- TRAJ34 (T cell receptor alpha joining 34)
- TRAJ35 (T cell receptor alpha joining 35 (non-functional))
- TRAJ36 (T cell receptor alpha joining 36)
- TRAJ37 (T cell receptor alpha joining 37)
- TRAJ38 (T cell receptor alpha joining 38)
- TRAJ39 (T cell receptor alpha joining 39)
- TRAJ4 (T cell receptor alpha joining 4)
- TRAJ40 (T cell receptor alpha joining 40)
- TRAJ41 (T cell receptor alpha joining 41)
- TRAJ42 (T cell receptor alpha joining 42)
- TRAJ43 (T cell receptor alpha joining 43)
- TRAJ44 (T cell receptor alpha joining 44)
- TRAJ45 (T cell receptor alpha joining 45)
- TRAJ46 (T cell receptor alpha joining 46)
- TRAJ47 (T cell receptor alpha joining 47)
- TRAJ48 (T cell receptor alpha joining 48)
- TRAJ49 (T cell receptor alpha joining 49)
- TRAJ5 (T cell receptor alpha joining 5)
- TRAJ50 (T cell receptor alpha joining 50)
- TRAJ51 (T cell receptor alpha joining 51 (pseudogene))
- TRAJ52 (T cell receptor alpha joining 52)
- TRAJ53 (T cell receptor alpha joining 53)
- TRAJ54 (T cell receptor alpha joining 54)
- TRAJ55 (T cell receptor alpha joining 55 (pseudogene))
- TRAJ56 (T cell receptor alpha joining 56)
- TRAJ57 (T cell receptor alpha joining 57)
- TRAJ58 (T cell receptor alpha joining 58 (non-functional))
- TRAJ59 (T cell receptor alpha joining 59 (non-functional))
- TRAJ6 (T cell receptor alpha joining 6)
- TRAJ60 (T cell receptor alpha joining 60 (pseudogene))
- TRAJ61 (T cell receptor alpha joining 61 (non-functional))
- TRAJ7 (T cell receptor alpha joining 7)
- TRAJ8 (T cell receptor alpha joining 8)
- TRAJ9 (T cell receptor alpha joining 9)
- TRAV1-1 (T cell receptor alpha variable 1-1)
- TRAV1-2 (T cell receptor alpha variable 1-2)
- TRAV10 (T cell receptor alpha variable 10)
- TRAV11 (T cell receptor alpha variable 11 (pseudogene))
- TRAV12-1 (T cell receptor alpha variable 12-1)
- TRAV12-2 (T cell receptor alpha variable 12-2)
- TRAV12-3 (T cell receptor alpha variable 12-3)
- TRAV13-1 (T cell receptor alpha variable 13-1)
- TRAV13-2 (T cell receptor alpha variable 13-2)
- TRAV14DV4 (T cell receptor alpha variable 14/delta variable 4)
- TRAV15 (T cell receptor alpha variable 15 (pseudogene))
- TRAV16 (T cell receptor alpha variable 16)
- TRAV17 (T cell receptor alpha variable 17)
- TRAV18 (T cell receptor alpha variable 18)
- TRAV19 (T cell receptor alpha variable 19)
- TRAV2 (T cell receptor alpha variable 2)
- TRAV20 (T cell receptor alpha variable 20)
- TRAV21 (T cell receptor alpha variable 21)
- TRAV22 (T cell receptor alpha variable 22)
- TRAV23DV6 (T cell receptor alpha variable 23/delta variable 6)
- TRAV24 (T cell receptor alpha variable 24)
- TRAV25 (T cell receptor alpha variable 25)
- TRAV26-1 (T cell receptor alpha variable 26-1)
- TRAV26-2 (T cell receptor alpha variable 26-2)
- TRAV27 (T cell receptor alpha variable 27)
- TRAV28 (T cell receptor alpha variable 28 (pseudogene))
- TRAV29DV5 (T cell receptor alpha variable 29/delta variable 5)
- TRAV3 (T cell receptor alpha variable 3)
- TRAV30 (T cell receptor alpha variable 30)
- TRAV31 (T cell receptor alpha variable 31 (pseudogene))
- TRAV32 (T cell receptor alpha variable 32 (pseudogene))
- TRAV33 (T cell receptor alpha variable 33 (pseudogene))
- TRAV34 (T cell receptor alpha variable 34)
- TRAV35 (T cell receptor alpha variable 35)
- TRAV36DV7 (T cell receptor alpha variable 36/delta variable 7)
- TRAV37 (T cell receptor alpha variable 37 (pseudogene))
- TRAV38-1 (T cell receptor alpha variable 38-1)
- TRAV38-2DV8 (T cell receptor alpha variable 38-2/delta variable 8)
- TRAV39 (T cell receptor alpha variable 39)
- TRAV4 (T cell receptor alpha variable 4)
- TRAV40 (T cell receptor alpha variable 40)
- TRAV41 (T cell receptor alpha variable 41)
- TRAV5 (T cell receptor alpha variable 5)
- TRAV6 (T cell receptor alpha variable 6)
- TRAV7 (T cell receptor alpha variable 7)
- TRAV8-1 (T cell receptor alpha variable 8-1)
- TRAV8-2 (T cell receptor alpha variable 8-2)
- TRAV8-3 (T cell receptor alpha variable 8-3)
- TRAV8-4 (T cell receptor alpha variable 8-4)
- TRAV8-5 (T cell receptor alpha variable 8-5 (pseudogene))
- TRAV8-6 (T cell receptor alpha variable 8-6)
- TRAV8-7 (T cell receptor alpha variable 8-7 (pseudogene))
- TRAV9-1 (T cell receptor alpha variable 9-1)
- TRAV9-2 (T cell receptor alpha variable 9-2)

T cell receptor delta locus at 14q11.2 (TRD) (12):
- TRD (T cell receptor delta locus)
- TRDC (T cell receptor delta constant)
- TRDD1 (T cell receptor delta diversity 1)
- TRDD2 (T cell receptor delta diversity 2)
- TRDD3 (T cell receptor delta diversity 3)
- TRDJ1 (T cell receptor delta joining 1)
- TRDJ2 (T cell receptor delta joining 2)
- TRDJ3 (T cell receptor delta joining 3)
- TRDJ4 (T cell receptor delta joining 4)
- TRDV1 (T cell receptor delta variable 1)
- TRDV2 (T cell receptor delta variable 2)
- TRDV3 (T cell receptor delta variable 3)

T cell receptor gamma locus at 7p14 (TRG) (22):
TRG, TRGC1, TRGC2, TRGJ1, TRGJ2, TRGJP, TRGJP1, TRGJP2, TRGV1, TRGV10, TRGV11, TRGV2, TRGV3, TRGV4, TRGV5, TRGV5P, TRGV6, TRGV7, TRGV8, TRGV9, TRGVA, TRGVB

T cell receptor beta (TRB) (96):
TRB, TRBC1, TRBC2, TRBD1, TRBD2, TRBJ1-1, TRBJ1-2, TRBJ1-3, TRBJ1-4, TRBJ1-5, TRBJ1-6, TRBJ2-1, TRBJ2-2, TRBJ2-2P, TRBJ2-3, TRBJ2-4, TRBJ2-5, TRBJ2-6, TRBJ2-7, TRBV1, TRBV10-1, TRBV10-2, TRBV10-3, TRBV11-1, TRBV11-2,
TRBV11-3, TRBV12-1, TRBV12-2, TRBV12-3, TRBV12-4, TRBV12-5, TRBV13, TRBV14, TRBV15, TRBV16, TRBV17, TRBV18, TRBV19, TRBV2, TRBV20-1, TRBV20OR9-2, TRBV21-1, TRBV21OR9-2, TRBV22-1, TRBV22OR9-2, TRBV23-1, TRBV23OR9-2, TRBV24-1, TRBV24OR9-2, TRBV25-1,
TRBV25OR9-2, TRBV26, TRBV26OR9-2, TRBV27, TRBV28, TRBV29-1, TRBV29OR9-2, TRBV3-1, TRBV3-2, TRBV30, TRBV4-1, TRBV4-2, TRBV4-3, TRBV5-1, TRBV5-2, TRBV5-3, TRBV5-4, TRBV5-5, TRBV5-6, TRBV5-7, TRBV5-8, TRBV6-1, TRBV6-2, TRBV6-3, TRBV6-4,
TRBV6-5, TRBV6-6, TRBV6-7, TRBV6-8, TRBV6-9, TRBV7-1, TRBV7-2, TRBV7-3, TRBV7-4, TRBV7-5, TRBV7-6, TRBV7-7, TRBV7-8, TRBV7-9, TRBV8-1, TRBV8-2, TRBV9, TRBVA, TRBVAOR9-2, TRBVB, TRBVC

Identifier: HGNC group 370
Child terms with annotated genes: T cell receptor alpha locus at 14q11.2 (TRA) (117); T cell receptor delta locus at 14q11.2 (TRD) (12); T cell receptor gamma locus at 7p14 (TRG) (22); T cell receptor beta (TRB) (96)
